# GO0030317 sperm motility

Organism: Mus musculus
Source: miEAA, miRWalk GO mature

microRNAs (13):
mmu-miR-7b-5p, mmu-miR-758-3p, mmu-miR-301b-3p, mmu-miR-449a-5p, mmu-miR-181a-5p, mmu-miR-190a-5p, mmu-miR-362-5p, mmu-miR-122-5p, mmu-miR-541-5p, mmu-let-7b-5p, mmu-miR-149-5p, mmu-miR-136-5p, mmu-miR-34b-5p
